# mitochondrion morphogenesis

Organism: Homo sapiens
Source: Harmonizome dataset GO Biological Process Annotations 2015
Set type: biological process

The process in which the anatomical structures of a mitochondrion are generated and organized. (Gene Ontology, GO_0070584)

Genes (19):
- MTM1 (myotubularin 1)
- SSBP1 (single stranded DNA binding protein 1)
- BAX (BCL2 associated X, apoptosis regulator)
- FIS1 (fission, mitochondrial 1)
- BCL2L1 (BCL2 like 1)
- OPA3 (outer mitochondrial membrane lipid metabolism regulator OPA3)
- NDUFS6 (NADH:ubiquinone oxidoreductase subunit S6)
- POLDIP2 (DNA polymerase delta interacting protein 2)
- NUBPL (NUBP iron-sulfur cluster assembly factor, mitochondrial)
- PANK2 (pantothenate kinase 2)
- CERT1 (ceramide transporter 1)
- PID1 (phosphotyrosine interaction domain containing 1)
- SLIRP (SRA stem-loop interacting RNA binding protein)
- COQ7 (coenzyme Q7, hydroxylase)
- MYH14 (myosin heavy chain 14)
- DNM1L (dynamin 1L)
- PNPT1 (polyribonucleotide nucleotidyltransferase 1)
- MFF (mitochondrial fission factor)
- SUPV3L1 (Suv3 like RNA helicase)

Link: http://amigo.geneontology.org/amigo/term/GO:0070584
